Disease: mitochondrial dna depletion syndrome 16B (neuroophthalmic type)
Species: Homo sapiens
Database: GenCC gene-disease validity submissions
Identifier: MONDO:0030326

Genes (1):
- POLG2 (DNA polymerase gamma 2, accessory subunit): moderate (autosomal recessive, PanelApp Australia) PMID:16685652 PMID:21555342
